methylated-DNA-[protein]-cysteine S-methyltransferase activity
Gallus gallus, Gene Ontology annotations

Catalysis of the reaction: DNA (containing 6-O-methylguanine) + (protein)-L-cysteine = DNA (without 6-O-methylguanine) + protein S-methyl-L-cysteine.

Identifier: GO:0003908
Synonyms: DNA-6-O-methylguanine:[protein]-L-cysteine S-methyltransferase activity; MGMT
Parent terms: is a S-methyltransferase activity; is a protein methyltransferase activity
Aspect: molecular function
Evidence codes: IBA biological aspect of ancestor; IEA electronic annotation

Genes annotated directly (1):
- MGMT (O-6-methylguanine-DNA methyltransferase): enables, IEA; IBA
